Organism: Mus musculus
Source: MSigDB 2026.2.Mm, Mammalian Phenotype Ontology

Members (19):
Trim67, Lrrc4b, Zfp423, Shank3, Pdzd8, Mvp, Ctnnb1, Zdhhc13, Ncoa6, Cycs, Zic5, Ncor1, Hsd17b2, Pax6, Apaf1, Foxg1, Trappc9, Disc1, Svbp

Gene set: MP_ABNORMAL_THALAMUS_SIZE
anomaly in the average size of the large ovoid mass of paired bodies containing mostly grey matter and forming part of the lateral wall of the third ventricle of the brain
Exact source: MP:0020525
